episodic ataxia type 9
Saccharomyces cerevisiae S288C, Alliance of Genome Resources disease annotations

An episodic ataxia that is characterized by onset of ataxic episodes in the first years of life that has material basis in heterozygous mutation in the SCN2A gene on chromosome 2q23.

Identifier: DOID:0060965
Synonyms: EA9
Parent terms: is a autosomal dominant disease; is a episodic ataxia
Evidence codes: IEA electronic annotation

Associated genes (1):
- CCH1 (calcium channel protein CCH1): implicated via orthology, IEA based on SCN2A (Hsa)
